Organism: Homo sapiens
Source: Gene Ontology annotations
Aspect: biological process
Evidence codes: IC inferred by curator; IDA direct assay; IEA electronic annotation; IGI genetic interaction; IMP mutant phenotype; ISS sequence or structural similarity

Genes annotated directly (9):
- CAMK2D (calcium/calmodulin dependent protein kinase II delta): involved in, IC PMID:12676813
- IRX3 (iroquois homeobox 3): acts upstream of, ISS (occurs in His-Purkinje system) PMID:21825130
- HRC (histidine rich calcium binding protein): involved in, IGI with UniProtKB:B9EIW1 PMID:24125847
- CALM2 (calmodulin 2): involved in, IDA PMID:23040497; IEA
- CAV1 (caveolin 1): involved in, ISS; IEA
- PDE4D (phosphodiesterase 4D): involved in, IMP PMID:16213210
- CALM1 (calmodulin 1): involved in, IDA PMID:23040497; IEA
- SRI (sorcin): involved in, IMP PMID:17130302
- CALM3 (calmodulin 3): involved in, IDA PMID:23040497; IEA

Further genes annotated to more specific terms (2):
- TRDN (triadin)
- TBX5 (T-box transcription factor 5)

GO term: regulation of cell communication by electrical coupling involved in cardiac conduction
Any process that modulates the frequency, rate or extent of cell communication by electrical coupling involved in cardiac conduction.
Identifier: GO:1901844
Parent terms: is a regulation of cell communication by electrical coupling
Regulates: regulates cell communication by electrical coupling involved in cardiac conduction
Child terms with annotated genes: positive regulation of cell communication by electrical coupling involved in cardiac conduction (2)
